Organism: Homo sapiens
Source: Enrichr library Virus-Host PPI P-HIPSTer 2020
Set type: human proteins that interact, or are predicted to interact, with a virus or viral protein
Resource: http://phipster.org/

Genes (11):
ATM, BAG3, BRCA1, CD8A, GRB2, PFAS, SRC, STAT1, STAT3, TARS1, VCAM1

Gene set: Yaba-like disease virus 56R protein (gene: 56R)
